# rno-miR-136-3p

Organism: Rattus norvegicus
Source: miRDB v6.0
Method: targets predicted by MirTarget, scored from 50 to 100; a score above 80 is most likely real

Predicted targets, score 80 to 90 (2):
Tada2b, Tmed2

Predicted targets, score 90 to 100 (1):
- Tab2 (TGF-beta activated kinase 1/MAP3K7 binding protein 2)
